Organism: Homo sapiens
Source: Harmonizome dataset Pathway Commons Protein-Protein Interactions
Set type: interacting protein
Association: protein-protein associations from low-throughput or high-throughput protein-protein interaction data
Measurement: association by data aggregation

Genes (159):
LRRC40, GNAI3, CDC37L1, DNAJB6, UBE2S, PPP2R1A, STUB1, CHUK, CDK1, NUDCD3, ARAF, KRT36, CTTN, TAF1, CCDC117, AGO2, FKBP5, NDUFAF3, HSP90AB1, SMYD3, RAE1, KIFBP, MYLK2, CACYBP, USP19,
UNC45A, EGLN1, TARS2, ILK, NUP98, TAB1, SNRNP200, PHB1, FKBP8, DYNC1H1, CNOT6, NR3C1, RPAP3, PPP5C, FLNC, CHORDC1, GIGYF2, SPTLC2, CDK9, SYNE2, TAB2, FASN, IRS4, DNAJC7, FLNA,
AHSA1, KRT31, CLPB, STIP1, UPF1, PPID, POLR2E, SLC25A22, RAF1, DNAJA2, MCM4, SLK, TXLNG, GLMN, ABL2, VPS35, WDR45, RADX, GYG1, KRT85, SMN2, PYGL, PNPLA2, FBXO6, ACAD11,
CDK4, IKBKB, TOMM34, RAB5C, MAX, TCOF1, UBC, NUDC, SCRIB, SSBP1, ATP5MK, URI1, TUBAL3, PHB2, PRR14L, TUBB2B, PLCE1, CEP97, SACK1H, RELCH, HSPA8, ATG2A, HGS, TTC9C, IQGAP2,
SF3A3, EIF3I, DNAJB1, BAG2, ANKMY2, VPS26A, AGO1, SKP1, BAG5, HSPA1B, PDCD2, TMOD4, EFTUD2, DNAJA1, TSN, PTGES3, CSNK1A1, FKBP4, APPL1, RAB1A, CDK11A, ATG2B, SEC61B, FER, IKBKG,
TUBA1A, KRT33B, VPS29, KRT35, AURKA, TRMT61A, SUPT5H, OBI1, HSPA4, HSP90AA1, MCMBP, XPO1, TUBB, CALD1, CHAMP1, TUBB4B, TEDC1, HSPBP1, MYC, AIP, HDLBP, SUGT1, PDRG1, VPS36, RPS7,
AURKB, CDC37, PRPF8, TFIP11, FKBPL, SLC25A12, HNRNPM, FLII, VCP

Gene set: TTC4
tetratricopeptide repeat domain 4. This gene encodes a protein that contains tetratricopeptide (TPR) repeats, which often mediate protein-protein interactions and chaperone activity. The encoded protein interacts with heat shock proteins 70 and 90. Alternative splicing results in multiple transcript variants. Naturally-occuring readthrough transcription occurs from upstream gene MROH (maestro heat-like repeat family member 7) to this gene. [provided by RefSeq, Apr 2014] (NCBI Entrez Gene Database, 7268)
Link: http://www.ncbi.nlm.nih.gov/gene/7268
